Relations of Saccharomyces cerevisiae ORC1 in curated interaction databases, through Pathway Commons

ORC1 interacts with ACP1 (BioGRID) [PMID 20595233]; CBR1 (BioGRID) [PMID 20595233]; CCR4 (BioGRID) [PMID 29158339]; CDC21 (IntAct/BioGRID) [PMID 22045335, 23851460]; CDC6 (IntAct/BioGRID) [PMID 10075735, 18647841, 22405012, 22421151, 23851460, 26456755 and 1 more]; CHL1 (BioGRID) [PMID 20980819]; COQ4 (BioGRID) [PMID 20595233]; DPM1 (BioGRID) [PMID 20595233]; FHL1 (BioGRID) [PMID 20595233]; FKH2 (BioGRID) [PMID 22265405]; FPR3 (BioGRID) [PMID 20595233]; GAR1 (BioGRID) [PMID 20595233]; HAS1 (BioGRID) [PMID 20595233]; HAT1 (IntAct/BioGRID) [PMID 16554755, 17880717, 20595233]; IMP4 (BioGRID) [PMID 20595233]; INO80 (BioGRID) [PMID 20595233]; KRR1 (BioGRID) [PMID 20595233]; MAK16 (BioGRID) [PMID 20595233]; MCM10 (BioGRID) [PMID 11168584, 26719337]; MCM2 (IntAct/BioGRID) [PMID 22045335, 23851460]; MCM3 (IntAct/BioGRID) [PMID 22045335, 23851460]; MCM5 (IntAct/BioGRID) [PMID 22045335, 23851460]; MCM6 (IntAct/BioGRID) [PMID 22045335, 23851460]; MCM7 (IntAct/BioGRID) [PMID 22045335, 23851460, 28191893]; MPD1 (BioGRID) [PMID 20595233].
ORC1 interacts with MRP1 (BioGRID) [PMID 20595233]; MRPL10 (BioGRID) [PMID 20595233]; MRPL13 (BioGRID) [PMID 20595233]; MRPL15 (BioGRID) [PMID 20595233]; MRPL20 (BioGRID) [PMID 20595233]; MRPL23 (BioGRID) [PMID 20595233]; MRPL3 (BioGRID) [PMID 20595233]; MRPL35 (BioGRID) [PMID 20595233]; MRPL4 (BioGRID) [PMID 20595233]; MRPL49 (BioGRID) [PMID 20595233]; MRPL51 (BioGRID) [PMID 20595233]; MRPS35 (BioGRID) [PMID 12110181]; MRPS5 (BioGRID) [PMID 20595233]; MRPS9 (BioGRID) [PMID 20595233]; NOP10 (BioGRID) [PMID 20595233]; NOP16 (BioGRID) [PMID 20595233]; NOP53 (BioGRID) [PMID 20595233]; NOP56 (BioGRID) [PMID 20595233]; NOP58 (BioGRID) [PMID 12110181, 20595233]; ORC2 (IntAct/BioGRID) [PMID 7585959, 11805826, 12110181, 16429126, 16554755, 17880717 and 8 more]; ORC3 (IntAct/BioGRID) [PMID 7585959, 11805826, 12110181, 16429126, 16547092, 16554755 and 9 more]; ORC4 (IntAct/BioGRID) [PMID 7585959, 11805826, 12110181, 16429126, 16554755, 17825065 and 10 more]; ORC5 (IntAct/BioGRID) [PMID 7585959, 11805826, 12110181, 16429126, 16554755, 17880717 and 7 more]; ORC6 (IntAct/BioGRID) [PMID 7585959, 11805826, 12110181, 16429126, 16554755, 17880717 and 7 more]; PAB1 (IntAct/BioGRID) [PMID 16429126].
ORC1 interacts with PDB1 (BioGRID) [PMID 20595233]; RAD1 (IntAct) [PMID 10688190]; RPF1 (BioGRID) [PMID 20595233]; RPF2 (BioGRID) [PMID 12110181]; RPL10 (BioGRID) [PMID 20595233]; RPL13A (IntAct/BioGRID) [PMID 16429126, 20595233]; RPL18A (BioGRID) [PMID 20595233]; RPL23A (BioGRID) [PMID 20595233]; RPL27A (BioGRID) [PMID 20595233]; RPL28 (BioGRID) [PMID 20595233]; RPL3 (BioGRID) [PMID 20595233]; RPL30 (BioGRID) [PMID 20595233]; RPL32 (BioGRID) [PMID 20595233]; RPL35A (BioGRID) [PMID 20595233]; RPL36A (BioGRID) [PMID 20595233]; RPL38 (BioGRID) [PMID 20595233]; RPL39 (BioGRID) [PMID 20595233]; RPL5 (BioGRID) [PMID 20595233]; RPS13 (BioGRID) [PMID 20595233]; RPS15 (BioGRID) [PMID 20595233]; RPS17A (BioGRID) [PMID 20595233]; RPS2 (BioGRID) [PMID 20595233]; RPS20 (BioGRID) [PMID 20595233]; RPS3 (IntAct/BioGRID) [PMID 16429126, 20595233]; RPS5 (BioGRID) [PMID 20595233].
ORC1 interacts with RRP1 (BioGRID) [PMID 20595233]; RRP9 (BioGRID) [PMID 20595233]; SAP30 (BioGRID) [PMID 20595233]; SSA1 (IntAct) [PMID 19536198]; SSA2 (IntAct/BioGRID) [PMID 19536198, 20595233]; TAF12 (BioGRID) [PMID 20595233]; TAF4 (BioGRID) [PMID 20595233]; TAF6 (BioGRID) [PMID 20595233]; TOP2 (BioGRID) [PMID 20595233]; TRM1 (BioGRID) [PMID 20595233]; UTP15 (BioGRID) [PMID 20595233].
ORC1 is in a complex with ORC2 (IntAct) [PMID 14681455]; ORC3 (IntAct) [PMID 14681455]; ORC4 (IntAct) [PMID 14681455]; ORC5 (IntAct) [PMID 14681455]; ORC6 (IntAct) [PMID 14681455].